Organism: Dictyostelium discoideum
Source: Gene Ontology annotations
Aspect: biological process
Evidence codes: IBA biological aspect of ancestor

Genes annotated directly: involved in, IBA (4):
cdc25, cdk1, nek2, DDB_G0277165

GO term: G2/M transition of mitotic cell cycle
The mitotic cell cycle transition by which a cell in G2 commits to M phase. The process begins when the kinase activity of M cyclin/CDK complex reaches a threshold high enough for the cell cycle to proceed. This is accomplished by activating a positive feedback loop that results in the accumulation of unphosphorylated and active M cyclin/CDK complex.
Identifier: GO:0000086
Synonyms: mitotic G2/M transition
Parent terms: is a mitotic cell cycle phase transition; is a cell cycle G2/M phase transition
